Transcription factor: ZKSCAN3 (zinc finger with KRAB and SCAN domains 3)
Species: Homo sapiens
Database: ChEA3 tissue library, upper GI
Content: genes co-expressed with the factor in samples of this tissue

Co-expressed genes (300):
CCDC144A, MCF2L2, KYNU, TRAPPC3L, IGHVII-30-43, FSIP2, CFAP69, TMEM212, TTC7B, WDPCP, MAB21L3, FBXO15, CYP46A1, PARP15, REL, INTU, GRAMD4P3, HLA-DQA1, GNRHR2, C2CD3, CFAP54, FCRL5, ADAMTSL3, SRD5A1, FAM228B,
SHISA9, CLN5, MIPOL1, TMEM45A, CCDC122, KLRD1, LINC02898, SPATA6L, HTN1, SPTLC3, SAG, PCDHA4, RPAP2, SPP2, CCDC169, ASTN2, SLC35E3, NOPCHAP1, MMS22L, RP11-749H20.3, TCAF2, ASB3, KPNA5, XRCC2, OPHN1,
FAM111B, REXO1L1P, KCNV1, POTEC, ZC3H11D, CLN3, CYSLTR1, AP002962.1, DDHD1, TBC1D8B, SCLY, HERC2P8, L2HGDH, ADAM32, MYO15A, FYB2, ACBD7, ZNF471, TFPI, TRIM72, NEDD4, RP11-111M22.2, FTO, CA5A, FRK,
HERC2P5, KIAA1328, RPS4XP5, KRT18P35, ZBTB8B, ZNF37BP, ZNF493, NXNL2, SLC9A4, HELB, NXPE3, GPR137C, CICP27, ARMC10, ADH4, TNFRSF9, MTRFR, GOLGA8G, TCTN1, RILPL1, SGK3, CHST12, RP11-286N22.8, BLOC1S6, ITK,
ORC6, TRIM73, HNRNPA1P54, ZNF774, RP11-580J4.1, BLMH, XAF1, LCLAT1, MGAT4C, KCNJ15, AC009299.4, ADAMTS4, CCL5, PAAF1, ADGRV1, HINFP, RP11-126M14.1, FBXO48, FAM241A, GOLGA8IP, RNFT2, ZNF37A, CRYBB2P1, C5AR2, CFAP74,
RP11-570J4.2, NAV3, SAGE1, GBP4, AL136097.1, ATP9B, ORC4, XKR9, ZNF480, CYB5R5, CNTNAP3B, PUS7L, SYTL2, AC005255.6, CFAP251, ABCC9, HTRA4, RP3-428A13.1, ATXN3, POLR2J3, YWHAQP5, TSLIG3C, KIR3DX1, SZT2, GABRA6,
MX2, KCNE4, SOD2, AC073333.1, CYB561A3, FNDC7, KRTAP4-11, CDKL5, ZNF224, CFLAR, TPH2, SLC11A1, CACNA1A, SPINK9, NFX1, RP5-1000K24.2, AC131056.6, AP1M1, RP11-640I15.2, CATSPERG, MARK2P10, LRRC69, PGBD4, PSG6, C2orf81,
RPS6KA5, OR4N2, IGHV3-16, GOLGA8EP, LRRC74B, CT45A8, CT476828.21, CT476828.5, RP11-347C12.12, ZSCAN30, BTBD1, LILRB4, ZNF793, USP33, ZNF527, SLC4A1AP, PHB1P8, SMAD2, FBXL18, ZNF440, GYG2P1, RP4-682E18.1, RCC2P3, OPRD1, ARHGAP22,
CCDC144BP, OR5AK3P, SCD5, SEC14L6, RP3-435K13.1, SNX29P2, POU2AF1, RP11-274M17.1, GJA8, MYH15, KCNK6, ORAI2, CYP4F9P, AGGF1P10, APOBEC3D, ARHGAP28, FAM221A, MPV17L, SNRPBP1, RPL23AP56, MMAB, AGMAT, SLFN12L, VNN3P, OR5A1,
ASB4, TMEM91, PLA2G4D, USP49, WDR31, OR13C5, KARS1P3, ACOT11, LPAL2, GTF2IRD2, ZNF333, SLC30A4, IFI44L, EFCAB8, EIF4E, RP11-192C21.3, RP11-294C11.7, MEIOC, SFT2D2, IDO2, TMTC3, GTF3AP6, ARHGAP15, SLC1A6, RILPL2,
FCAR, PRAMEF14, C15orf40, ESCO2, MORC4, ZNF445, CTD-3105H18.5, SSH1, AIMP1P2, ZNF843, SSMEM1, SULT1B1, CUL4AP1, ZDHHC24, MEFV, TOGARAM2, SLC4A8, RPL5P20, PDE12, MTCYBP6, GPALPP1, PTGIR, ZNF587, POU5F2, RP11-339D20.1,
TPRXL, DNAL1, ACSM2A, ZNF280D, ST3GAL2, ZNF483, MOSPD2, GFI1B, CACNB4, RP11-307A17.2, C2orf92, SSTR2, SRIP2, CRX, ZNF562, RP11-363E6.1, TERF1P2, CSN2, PCDHGA6, RNF125, RP11-480G7.2, POTEG, TLCD2, NANOG, MRPS23
